Organism: Homo sapiens
Source: Rat Genome Database disease ontology annotations
Evidence codes: IAGP association of genotype and phenotype; ISO sequence orthology

Genes annotated directly (74):
- ACE (angiotensin I converting enzyme): IAGP from ClinVar PMID:25741868
- ACTG2 (actin gamma 2, smooth muscle): IAGP from ClinVar PMID:24676022
- ACVRL1 (activin A receptor like type 1): IAGP from ClinVar PMID:25741868
- AGT (angiotensinogen): IAGP from ClinVar PMID:25741868
- AGTR1 (angiotensin II receptor type 1): IAGP from ClinVar PMID:25741868
- ALG1 (ALG1 chitobiosyldiphosphodolichol beta-mannosyltransferase): IAGP from ClinVar PMID:25741868
- ARID1B (AT-rich interaction domain 1B): IAGP from ClinVar PMID:25741868
- ASL (argininosuccinate lyase): IAGP from ClinVar PMID:11747432
- ASXL3 (ASXL transcriptional regulator 3): IAGP from ClinVar; IAGP from ClinVar PMID:25741868
- ATP5PO (ATP synthase peripheral stalk subunit OSCP): IAGP from ClinVar PMID:25741868
- BRCA1 (BRCA1 DNA repair associated): IAGP from ClinVar PMID:11102986
- CC2D2A (coiled-coil and C2 domain containing 2A): IAGP from ClinVar PMID:18950740
- CTNNB1 (catenin beta 1): IAGP from ClinVar PMID:25741868
- DDX3X (DEAD-box helicase 3 X-linked): IAGP from ClinVar PMID:25741868
- DHCR7 (7-dehydrocholesterol reductase): IAGP from ClinVar PMID:11241839; IAGP from ClinVar PMID:25741868
- DNAJB11 (DnaJ heat shock protein family (Hsp40) member B11): IAGP from ClinVar PMID:25741868
- DOK7 (docking protein 7): IAGP from ClinVar PMID:25741868
- DYNC2H1 (dynein cytoplasmic 2 heavy chain 1): IAGP from ClinVar PMID:25741868
- EBF3 (EBF transcription factor 3): IAGP from ClinVar PMID:25741868
- EFL1 (elongation factor like GTPase 1): IAGP from ClinVar PMID:25741868
- EYA1 (EYA transcriptional coactivator and phosphatase 1): IAGP from ClinVar PMID:25741868
- FBN1 (fibrillin 1): IAGP from ClinVar PMID:15161917
- GABBR2 (gamma-aminobutyric acid type B receptor subunit 2): IAGP from ClinVar PMID:25741868
- GBE1 (1,4-alpha-glucan branching enzyme 1): IAGP from ClinVar PMID:25741868
- GNAS (GNAS complex locus): IAGP from ClinVar PMID:21525160
- GNB2 (G protein subunit beta 2): IAGP from ClinVar PMID:25741868
- GREB1L (GREB1 like retinoic acid receptor coactivator): IAGP from ClinVar PMID:25741868
- IFT172 (intraflagellar transport 172): IAGP from ClinVar PMID:25741868
- IFT43 (intraflagellar transport 43): IAGP from ClinVar PMID:21378380
- INF2 (inverted formin 2): IAGP from ClinVar PMID:25741868
- KCNQ2 (potassium voltage-gated channel subfamily Q member 2): IAGP from ClinVar PMID:25741868
- KMT2D (lysine methyltransferase 2D): IAGP from ClinVar PMID:25741868
- LMX1B (LIM homeobox transcription factor 1 beta): IAGP from ClinVar PMID:25741868
- MAGEL2 (MAGE family member L2): IAGP from ClinVar PMID:25473036; IAGP from ClinVar PMID:25741868
- MAP2K1 (mitogen-activated protein kinase kinase 1): IAGP from ClinVar PMID:25741868
- MKKS (MKKS centrosomal shuttling protein): IAGP from ClinVar PMID:11179009
- MYLK (myosin light chain kinase): IAGP from ClinVar PMID:21055718
- NAV2 (neuron navigator 2): IAGP from ClinVar PMID:25741868
- NDUFAF8 (NADH:ubiquinone oxidoreductase complex assembly factor 8): IAGP from ClinVar PMID:25741868
- NF1 (neurofibromin 1): IAGP from ClinVar PMID:10677298
- NIPBL (NIPBL cohesin loading factor): IAGP from ClinVar PMID:15318302
- NPC1 (NPC intracellular cholesterol transporter 1): IAGP from ClinVar PMID:10521290
- NPHS1 (NPHS1 adhesion molecule, nephrin): IAGP from ClinVar PMID:10577936
- PDGFA (platelet derived growth factor subunit A): ISO PMID:17519529
- PDGFB (platelet derived growth factor subunit B): ISO PMID:17519529
- PDGFRA (platelet derived growth factor receptor alpha): ISO PMID:17519529
- PDGFRB (platelet derived growth factor receptor beta): ISO PMID:17519529
- PDPN (podoplanin): ISO PMID:11839536
- PKD1 (polycystin 1, transient receptor potential channel interacting): IAGP from ClinVar PMID:25741868
- PKD2 (polycystin 2, transient receptor potential cation channel): IAGP from ClinVar PMID:25741868
- PKHD1 (PKHD1 ciliary IPT domain containing fibrocystin/polyductin): IAGP from ClinVar PMID:25741868
- PLA2G6 (phospholipase A2 group VI): IAGP from ClinVar PMID:18414213; IAGP from ClinVar PMID:35247231
- PLOD2 (procollagen-lysine,2-oxoglutarate 5-dioxygenase 2): IAGP from ClinVar PMID:25741868
- POLG (DNA polymerase gamma, catalytic subunit): IAGP from ClinVar PMID:11555352; IAGP from ClinVar PMID:12210792
- RAD51 (RAD51 recombinase): IAGP from ClinVar PMID:25741868
- RPL3L (ribosomal protein L3 like): IAGP from ClinVar PMID:25741868
- SACS (sacsin molecular chaperone): IAGP from ClinVar PMID:18465152
- SAMD9 (sterile alpha motif domain containing 9): IAGP from ClinVar PMID:25741868
- SH3BP4 (SH3 domain binding protein 4): IAGP from ClinVar PMID:25741868
- SLC20A2 (solute carrier family 20 member 2): IAGP from ClinVar PMID:23334463
- SON (SON DNA and RNA binding protein): IAGP from ClinVar PMID:25741868
- STXBP1 (syntaxin binding protein 1): IAGP from ClinVar PMID:18414213
- SURF1 (SURF1 cytochrome c oxidase assembly factor): IAGP from ClinVar; IAGP from ClinVar PMID:10443880
- TGDS (TDP-glucose 4,6-dehydratase): IAGP from ClinVar PMID:25480037
- TMEM161B (transmembrane protein 161B): IAGP from ClinVar PMID:36669111
- TMEM67 (transmembrane protein 67): IAGP from ClinVar PMID:19466712; IAGP from ClinVar PMID:25741868
- TMEM70 (transmembrane protein 70): IAGP from ClinVar PMID:17576681
- TOR1A (torsin family 1 member A): IAGP from ClinVar PMID:25741868
- TRPM3 (transient receptor potential cation channel subfamily M member 3): IAGP from ClinVar PMID:25741868
- UGP2 (UDP-glucose pyrophosphorylase 2): IAGP from ClinVar PMID:25741868
- USP11 (ubiquitin specific peptidase 11): IAGP from ClinVar PMID:25741868
- USP9X (ubiquitin specific peptidase 9 X-linked): IAGP from ClinVar PMID:25741868
- WDR45 (WD repeat domain 45): IAGP from ClinVar PMID:23176820
- ZMYM2 (zinc finger MYM-type containing 2): IAGP from ClinVar PMID:25741868

Genes annotated directly: IAGP from ClinVar (10):
EXOC3L2, FOXF1, HDAC8, LHX9, MED13L, SCN2A, TBCE, UNC79, ZBTB18, ZBTB20

Disease: oligohydramnios
A placenta disease that is characterized by a deficiency of amniotic fluid sometimes resulting in an embryonic defect through adherence between embryo and amnion.
Identifier: DOID:12215
Synonyms: antepartum oligohydramnios; oligohydramnios - delivered
Parent terms: is a placenta disease; is a Pregnancy Complications
